Organism: Homo sapiens
Source: DoRothEA, low-confidence levels D and E
Confidence scale: A (highest, curated) to E (lowest, predicted from motifs or co-expression)

Confidence E, negative mode of regulation (1):
KLK3

Confidence E, positive mode of regulation (672):
ABCA1, ABCA2, ABCC11, ABCC8, ABHD16A, ABHD17B, ABHD17C, ABR, ACBD7, ACOX1, ACTMAP, ACTN1, ADAMTS19, ADRB2, AFAP1L1, AFDN, AFG3L2, AGPAT3, AKAP9, AKT1, ALAD, ALOX15, ALS2CL, AMMECR1, ANKRD34B,
AP1G1, APH1A, ARFGEF2, ARHGAP20, ARHGAP27, ARHGAP32, ARHGAP8, ARHGEF11, ARHGEF25, ARID1A, ARL3, ARRDC1, ASB13, ASIC2, ASRGL1, ATP13A1, ATP1A3, ATP6V1A, ATXN7L2, AVL9, AVPR2, B4GALNT2, BAIAP2, BCAR1, BCOR,
BEX3, BLCAP, BLK, BLNK, BMAL1, BRK1, BSG, C1orf94, C1RL, C5orf47, C6orf132, C8orf82, CACNA1D, CAMSAP1, CAMSAP2, CAPG, CARMIL1, CARTPT, CASC3, CASP2, CASP7, CASP8, CASZ1, CATSPER2, CBFA2T3,
CBX4, CCDC120, CCDC185, CCDC71, CCDC88C, CCDC97, CCN6, CD27, CD46, CDC42BPG, CDK16, CDKN2A, CDKN2B, CEL, CELSR1, CEP250, CEP85, CERCAM, CES2, CES3, CHAF1A, CHCT1, CHD3, CHD4, CHD7,
CHD9, CHST13, CIAO1, CKMT1A, CLINT1, CLOCK, CMTR2, CNOT3, CNTNAP2, COL11A1, CORO2A, COX7A1, CPAMD8, CPN2, CRB2, CRLF2, CRYAB, CRYBG1, CSHL1, CSMD2, CSMD3, CSNK1G2, CTNNBIP1, CTNND1, CXCL1,
CXCR4, CYP26B1, CYP2W1, CYP3A5, DACH2, DAGLA, DCAF12, DCST1, DDI2, DDR1, DEDD2, DENND1B, DENND2C, DENND5A, DEPDC5, DGKK, DHDDS, DHRSX, DIP2B, DLGAP4, DNM2, DNMBP, DOCK8, DOP1B, DPP3,
DSC2, DTX2, DUX4, DYNLRB1, DZIP1L, EBP, EDEM1, EFS, EGLN2, EGR3, EIF1B, ELF4, ELOVL1, ELOVL6, EML2, ENOSF1, ENTPD5, ENTPD8, EOLA1, EPB41, EPHA1, EPHB4, ERF, ERLIN1, ERN1,
ERVW-1, EZR, F11R, FAM106A, FAM110A, FAM135A, FAM184A, FANCI, FAT2, FBF1, FBLIM1, FBRS, FBXO42, FCHSD2, FEZ1, FGF11, FKBP8, FOSL2, FOXE3, FOXK1, FOXO3, FOXO4, FRAT1, FRK, FRMD4B,
FRRS1, FRS2, FSIP2, FUNDC2, GAB3, GABRB1, GABRP, GAL3ST3, GALNT18, GBF1, GCLC, GET4, GGA1, GGA3, GNA12, GOLGA2, GPD2, GPR157, GPR173, GPRC5C, GRAMD4, GRHL3, GRN, GSDMD, GSK3B,
GTF2I, GTF2IRD1, GTF3C1, GTF3C2, GTSE1, HAPLN1, HDAC7, HEATR5B, HEATR6, HECTD3, HES2, HEXD, HHLA1, HIC1, HK2, HMGCS1, HMGN2, HNF1B, HOOK2, HOXC4, HPS4, HS6ST2, HSF4, HTR5A, HTT,
ICA1, IDH1, IGDCC3, IGFBP5, IKZF4, IL17RC, IL3, IMPDH1, INSC, IPPK, IQANK1, IQSEC3, IRAK4, IREB2, IRF6, ISM1, ITPR2, ITPR3, JADE2, JAG1, JARID2, JPT2, JUP, KAT6B, KCNH2,
KCTD5, KDM2A, KDM2B, KDM4A, KDM5B, KDM6B, KDM7A, KIAA0319L, KIAA1217, KIRREL3, KLF10, KLF12, KLHL17, KMT2C, KMT2D, KNDC1, KRT15, KY, L2HGDH, LAMB3, LARP1B, LARP4B, LETM1, LIG4, LIN28A,
LINC02881, LINGO1, LMO3, LMTK2, LONRF3, LPAR5, LRIG2, LRRC1, LRRC37B, LRRC4B, LRRC75A, LRRK1, LRTM1, LTB4R, LTB4R2, LTBR, LURAP1, LYPD1, LYPD5, LYRM1, MAB21L3, MAB21L4, MACROH2A1, MAD1L1, MAGI2,
MAP1LC3C, MAP3K1, MAPK10, MAPK6, MARK2, MAST4, MBNL3, MBOAT1, MCM4, MED14, MED24, MED6, METAP1, METTL8, MGRN1, MIDEAS, MINK1, MIS18A, MLH1, MMD2, MME, MOB3C, MOSPD2, MPPE1, MREG,
MRFAP1, MRPL33, MRRF, MSH5, MTM1, MTMR10, MTSS1, MXI1, MYADM, MYO6, MYO7B, MYO9B, MYT1, N4BP1, NBPF10, NCOA6, NDUFAF2, NECTIN4, NFATC2IP, NFE2L3, NHS, NHSL1, NHSL3, NKX2-6, NLRC5,
NLRP2, NLRP7, NLRX1, NME4, NOG, NPBWR2, NPR3, NPY5R, NR6A1, NRG1, NSD2, NUP155, NUP214, OLFM1, ONECUT1, P2RX5, P3H3, PAK6, PARK7, PARP4, PARP8, PCBD2, PCGF5, PCYT1A, PDCD4,
PDCD6IP, PDE4C, PDPK1, PEG3, PEX14, PEX26, PFDN2, PFKFB2, PGAP3, PGM2L1, PHACTR3, PHACTR4, PIGN, PIGO, PIK3C2B, PIM1, PINLYP, PITPNM3, PKN2, PKNOX2, PLEKHA7, PLEKHG6, PLEKHH1, PLK4, PLXNA2,
PNCK, POLK, POLR1A, POLR2A, POLR2J3, POM121C, POU2F1, POU4F2, PPARGC1B, PPIH, PPIL2, PPP1R13B, PPP4C, PRICKLE3, PRKAG1, PRKCD, PRKCZ, PRKG1, PRKX, PRMT2IP, PRND, PROM2, PROSER1, PRR11, PRR20C,
PRR34, PRR7, PRRX2, PRSS23, PSME4, PTBP3, PTPRF, PTPRR, PUS1, PUS7L, RAB32, RAB3IL1, RAMP3, RAP1A, RAP2C, RARA, RASEF, RBM4, RBP4, RBPJL, RCOR1, RDH13, REEP4, RELCH, RFPL3,
RFX7, RGS12, RHOC, RHOQ, RHOXF1, RHOXF2B, RIMS2, RLBP1, RNF123, RNF43, RNPEP, RPL21, RPL22, RPL23A, RPL7, RPL7A, RPL9, RPRML, RPS11, RPS24, RPS25, RPS27A, RPS7, RTL6, RUSC2,
RYR2, SACK1H, SAP130, SBK1, SCN5A, SEC62, SELENOI, SEMA4D, SERINC5, SERPINE2, SETD1A, SETD1B, SFRP2, SGPL1, SGPP2, SH2D3A, SH2D6, SH3RF2, SHE, SHFL, SIK3, SIRT7, SKP1, SLAIN1, SLC16A5,
SLC18B1, SLC23A2, SLC25A13, SLC25A4, SLC26A11, SLC2A1, SLC2A3, SLC37A1, SLC37A2, SLC39A3, SLC41A1, SLC67A2, SLC6A6, SLC8A2, SLC9A8, SMUG1, SMURF1, SNAI1, SNAPC2, SNURF, SNX30, SPG11, SPPL3, SPTLC2, SREBF1,
SRRM4, SSH2, SSH3, SSPN, STAB1, STAT6, STON1, STON1-GTF2A1L, STUM, STXBP2, SUFU, SYNCRIP, SYNRG, SZT2, TAB3, TANC2, TAOK1, TCF4, TCF7L2, TCOF1, TEC, TEDC1, TENT2, TET2, TET3,
TEX13C, TEX48, TGM2, TGM5, THAP4, THTPA, TIAL1, TIE1, TIGD2, TIMM8A, TIMP1, TLE1, TLE3, TLN2, TMC6, TMEM117, TMEM130, TMEM131, TMEM164, TMEM214, TMEM237, TNNT2, TOR4A, TP53, TP53BP1,
TP53I3, TRAF3IP2, TRAK1, TRAPPC10, TRIM26, TRIM7, TSPAN14, TTC22, TUBGCP3, TULP4, TVP23A, TYMS, TYSND1, UBAP2L, UBASH3A, UBL4A, ULK4, UNC13D, UNC45A, UNC80, UNC93B1, UPK1A, USP30, USP39, UVSSA,
VANGL1, VDR, VPS37B, VPS4B, VPS52, VSX1, WDFY2, WDR59, WDR90, WIZ, WNK1, WNT5A, WT1, WWP2, XK, XPO1, YIPF5, YPEL4, ZBED1, ZBTB20, ZBTB24, ZBTB43, ZBTB7B, ZC3H4, ZDHHC13,
ZDHHC24, ZFYVE26, ZIM2, ZMAT3, ZMIZ1, ZMYND15, ZMYND8, ZNF200, ZNF343, ZNF385D, ZNF436, ZNF44, ZNF440, ZNF512B, ZNF568, ZNF703, ZNF710, ZNF714, ZNF839, ZNG1C, ZSWIM5, ZZEF1

Transcription factor: RREB1 (ras responsive element binding protein 1)
